# PMC10898159__F2

Organism: Homo sapiens
Source: Harmonizome dataset PFOCR Pathway Figure Associations 2024
Set type: pathway
Association: protein-pathway associations extracted from figures in published literature
Measurement: association by literature curation

Regulations in KIT protein and signaling pathway (Pathway Figure Optical Character Recognition, )

Genes (9):
- SMO (smoothened, frizzled class receptor)
- LIX1 (limb and CNS expressed 1)
- FGF2 (fibroblast growth factor 2)
- KIT (KIT proto-oncogene, receptor tyrosine kinase)
- PTCH1 (patched 1)
- FGFR3 (fibroblast growth factor receptor 3)
- LMTK3 (lemur tail kinase 3)
- PTCH2 (patched 2)
- AMPD3 (adenosine monophosphate deaminase 3)

Study: PMC10898159
Link: https://pfocr.wikipathways.org/figures/PMC10898159__F2.html
